Kinase: TTBK2 (tau tubulin kinase 2)
Species: Homo sapiens
Database: KEA3, ARCHS4.coexp library
Content: genes co-expressed with the kinase across public RNA-seq samples

Co-expressed genes (300):
AAK1, ABI2, ACSBG2, ACSL6, ADAM22, ADCY1, ADGRB3, ADGRL3, AGAP1, AJAP1, AK5, AKAP11, AKAP6, AKT3, ALMS1, ANK2, ANK3, ANKS1B, APBA1, APC, ARHGAP21, ARHGAP32, ARHGAP5, ARHGEF9, ARNT2,
ASH1L, ATP1A3, ATP2B2, ATP2B3, ATP8A1, ATP8A2, ATP9A, ATRNL1, ATRX, B3GAT1, BLTP1, BRSK1, BSN, BTBD8, C2orf92, CACNA2D3, CACNB4, CADM2, CADM3, CADPS, CALM1, CAMK2A, CAMK2B, CAMK2N1, CAMSAP2,
CCDC88A, CDK5R1, CEND1, CHD5, CHL1, CHN1, CLASP1, CLASP2, CLCN4, CLIP3, CLVS2, CNKSR2, CNTN1, CPEB3, CPLX2, CREG2, CSRNP3, CTNNA2, CTNND2, DCLK1, DGKB, DIRAS2, DLG2, DLG4, DLGAP1,
DNAJC6, DNM1, DNM3, DOCK3, DOK6, DPYSL2, DST, DYNC1I1, EIF4G3, ELK4, EPS15, ERC2, FAIM2, FAM131B, FAM135B, FAT3, FAXC, FRMPD4, FRRS1L, FSCB, FUT9, GABBR1, GABBR2, GABRA1, GABRA4,
GABRB2, GABRG2, GAS7, GNAO1, GPR137C, GPR158, GPRASP1, GRIA4, GRIN2A, GRIN2B, GRM5, GUCY1A2, HCN1, HECTD4, HECW1, HERC1, HPCAL4, HSPA12A, HSPA4L, IDS, INPP5F, INTU, IQSEC3, JPH4, KALRN,
KBTBD11, KCNA1, KCNA2, KCNB1, KCNC1, KCNJ9, KCNMA1, KCNQ5, KCNS2, KCNT1, KCTD16, KIAA0513, KIAA1549L, KIDINS220, KIF1A, KIF1B, KIF21A, KIF3A, KIF3C, KIF5A, KIF5C, KNDC1, LONRF2, LRP1B, LSAMP,
MACF1, MAGI2, MAP1A, MAP1B, MAP2, MAPK10, MAPK8IP1, MAPK8IP2, MAPT, MICU3, MPDZ, MPPED1, MRTFB, MTURN, MYCBP2, MYEF2, MYO5A, MYO9A, MYT1L, NALCN, NAP1L2, NAP1L5, NAPB, NBEA, NCAM1,
NCS1, NDRG4, NF1, NFASC, NLK, NMNAT2, NRXN2, NRXN3, NSG2, NTRK3, NUDT3, OLFM1, OPCML, OXR1, PACSIN1, PAFAH1B1, PAK3, PCDH9, PCLO, PEG3, PEX5L, PGBD5, PGM2L1, PHF24, PHYHIP,
PJA2, PLCB1, PNMA2, PNMA8A, PNMA8B, PPFIA2, PPFIA4, PPM1L, PPP1R9A, PPP2R2B, PPP2R2C, PPP3CB, PREPL, PSD3, PTPRD, PTPRT, QKI, RAB3A, RAB3C, RAB6B, RALGAPA1, RAPGEF4, RAPGEF5, RASGRF2, RBFOX1,
RBFOX3, RGS22, RGS7BP, RIMS1, RIMS2, RIMS3, RNF157, RPH3A, RTN4, RUFY3, RUNDC3A, SCAMP5, SCN2A, SCN2B, SCN3B, SCN8A, SECISBP2L, SEPTIN3, SGIP1, SH3GL2, SH3GL3, SHC3, SLC17A7, SLC1A2, SLC2A13,
SLC4A10, SLC6A17, SLC7A14, SLC8A1, SLC8A2, SMAP1, SMCP, SNAP25, SNAP91, SPAG9, SPTAN1, SPTBN2, SRCIN1, ST8SIA3, STOX2, STX1B, STXBP1, STXBP5L, SULT4A1, SV2A, SV2B, SYN1, SYN2, SYNE1, SYP,
SYT1, SYT11, SYT16, TAOK1, TCP11, TMEM151B, TMEM178B, TMOD2, TPPP, TRIM2, TTBK1, TTC3, TTLL7, TUB, TULP4, UBN2, UBR3, UNC13A, UNC13C, UNC80, WDFY3, YWHAG, ZBTB18, ZNF365, ZNF483
